# alpha-1,6-mannosyltransferase activity

Organism: Aspergillus nidulans FGSC A4
Source: Gene Ontology annotations
Aspect: molecular function
Evidence codes: IBA biological aspect of ancestor; IEA electronic annotation

Catalysis of the transfer of a mannose residue to an oligosaccharide, forming an alpha-(1->6) linkage.

Genes annotated directly (6):
- ANIA_01969 (putative alpha-1,6-mannosyltransferase subunit): enables, IBA
- ANIA_07562 (putative alpha-1,6-mannosyltransferase subunit): enables, IEA
- ANIA_07672 (mannosyltransferase complex subunit MNN9): contributes to, IBA
- ANIA_10265 (ANP1/MMN9/VAN1 family protein): contributes to, IBA
- ANIA_03588 (dolichyl-P-Man:Man(7)GlcNAc(2)-PP-dolichol alpha-1,6-mannosyltransferase): enables, IBA
- ANIA_04395 (ANP1/MMN9/VAN1 family protein): contributes to, IBA

Genes annotated directly: enables, IBA; IEA (5):
ANIA_01620, ANIA_02626, ANIA_04716, ANIA_07534, ANIA_08986

Further genes annotated to more specific terms (1):
- ANIA_06874 (GDP-Man:Man(1)GlcNAc(2)-PP-dolichol alpha-1,3-mannosyltransferase)

Identifier: GO:0000009
Synonyms: 1,6-alpha-mannosyltransferase activity
Parent terms: is a mannosyltransferase activity
Child terms with annotated genes: dol-P-Man:Man(7)GlcNAc(2)-PP-Dol alpha-1,6-mannosyltransferase activity (1); GDP-Man:Man(2)GlcNAc(2)-PP-Dol alpha-1,6-mannosyltransferase activity (1)
